# WRKY43 binding targets

Organism: Arabidopsis thaliana
Source: Plant Cistrome DAP-seq (O'Malley et al. 2016)
Assay: DAP-seq on native, methylated leaf genomic DNA
Peaks: 910
Target rule: peak summit from 1,000 bp upstream to 200 bp downstream of the gene start

Genes with a peak near their start (256):
AT1G30780, PSRP4, DABB1, AT5G51300, RBP45A, TBL30, MSBP1, AT5G47740, AT1G17640, SLY2, AT3G27150, AT2G26695, AT5G34829, AT1G16310, RPL4, AT2G29995, AT1G55220, AT1G10180, AT5G57230, AT1G09410, AT1G17860, ACLA-1, AT2G01020, ROPGEF1, AT1G27180,
AT2G44040, AT1G65486, AT1G54700, EXPA7, LHT7, UCNL, AT1G67635, AT1G51370, AT4G24090, AT4G00005, AT1G70420, AT5G38990, DIC2, AT3G41762, AT1G59570, ATSAC1B, AT2G20830, ATMND1, AT4G32360, AT5G55610, RRS1, LYM2, AT5G39000, AT2G44420, BPEp,
RSW10, AT4G25580, CAX4, AT3G09060, CYP81D7, RLP2, WRKY29, AT3G09030, EMB3123, AT5G11970, GH9B16, ESP, AT2G34930, MMD1, AT1G79030, ELF5A-3, CYCD1;1, AT2G01023, AT5G18210, AT5G44090, AT5G55600, AT2G33890, TOP3A, FH8, AT5G63168,
AT5G44920, AT2G07687, GA2, AT1G14990, AT3G13594, VSR5, AT4G32870, AT3G13500, AT3G59460, AT5G25450, AT3G21650, AT1G51850, AT2G22650, AT2G33780, AT4G28380, AT5G47980, AT4G20770, AT3G02790, AT5G49920, AT1G23510, PDX2, AT5G24040, CRK11, AT5G25440, TT2,
ZIP8, LYK5, AT4G24290, AUG1, PROPEP3, AT1G45238, AT2G40113, AT5G49555, AT1G23710, AT3G53580, AT3G22030, AT1G70209, AT5G51180, AT1G19380, GH9B17, FCLY, HLECRK, AT1G05085, AT1G13480, AT3G20820, GSA1, MKS1, AT3G01513, AT2G20835, UBC33,
AT1G02360, AT2G38870, NIP3;1, AT5G59410, TTA1, AT3G59780, PPI2, AT3G59695, AT3G21940, AT1G60783, AT1G05790, AT2G23520, AT4G28703, AT1G17850, BIA1, AT4G15563, ABCB17, AT1G36970, AT1G30720, AT3G59455, AT2G33900, AT4G05240, AT2G01370, AT5G18360, AT4G34150,
GA2OX4, AT3G09960, AT3G62510, AT1G09195, WRKY42, AT1G51860, AT4G27657, AT5G10340, HXK2, SDH2-3, RPM1, AT5G41100, ORP3C, CRK10, AT5G44470, UPS1, AT5G59990, AT2G43630, AT4G19220, AT5G01670, AT5G41170, AT3G21351, AT5G55132, HSP17.6A, MYB41,
AT5G39770, AT1G12000, AT5G28320, AT5G67411, AT1G51790, SOL1, AT1G07310, AT1G45229, ATB' GAMMA, AT2G08986, GAMMA-H2AX, AT2G42060, AT5G07360, AT3G41768, HEMA2, AT3G49370, THH1, AT1G27695, AT5G39020, AT3G54130, AT3G15518, AT1G01770, AT5G52480, PSBW, AT3G15357,
EER4, AT2G01021, NSL1, AT4G27852, AT1G45240, AT4G30640, AT5G65166, MPK2, AT5G63900, PROT2, TTN1, AT1G53635, AT2G15830, WRKY30, AT3G59390, AT3G26930, AT3G57700, AT3G41761, AT1G48080, LPPepsilon1, AT1G20515, AT1G07175, AT4G20450, AGP11, AT1G80450,
AT3G06890, TCP20, AT1G73875, WAKL4, AT2G39980, AT1G59910, AT2G43690, AT4G20100, AT2G07981, MAP1B, AT3G41979, AT1G54355, ATHAL3B, AT3G58720, AT2G41750, EXO70C2, AT3G10250, AT1G13485, AT2G35910, AT1G48640, AT1G05575, LSF1, AGP6, AT1G76070, AT3G06880,
GPCR, OVA5, AT2G43620, CARA, POLA2, IPK2a

Family: WRKY
Product: WRKY DNA-binding protein 43
GEO sample: GSM1925716
